GO term: positive regulation of epithelial tube formation
Species: Sus scrofa
Database: Gene Ontology annotations
Description: Any process that activates or increases the frequency, rate or extent of epithelial tube formation.
Identifier: GO:1905278
Synonyms: up regulation of epithelial tube formation; up-regulation of epithelial tube formation; upregulation of epithelial tube formation
Parent terms: is a positive regulation of multicellular organismal process; is a regulation of epithelial tube formation; is a positive regulation of morphogenesis of an epithelium
Regulates: positively regulates epithelial tube formation
Child terms with annotated genes: positive regulation of ureteric bud formation (3)
Aspect: biological process
Evidence codes: IEA electronic annotation

Genes annotated directly (2):
- EGF (epidermal growth factor): involved in, IEA
- PIK3CD (phosphatidylinositol-4,5-bisphosphate 3-kinase catalytic subunit delta): involved in, IEA

Further genes annotated to more specific terms (3):
GATA3 SIX4 GDNF
